Organism: Rattus norvegicus
Source: Gene Ontology annotations
Aspect: biological process
Evidence codes: IEA electronic annotation; ISO sequence orthology; ISS sequence or structural similarity

Genes annotated directly (4):
- Pax2 (paired box 2): involved in, ISO
- Pax8 (paired box 8): involved in, ISS; IEA; ISO
- Calb1 (calbindin 1): involved in, IEA; ISO
- Umod (uromodulin): involved in, ISO

Further genes annotated to more specific terms (1):
Pou3f3

GO term: metanephric distal convoluted tubule development
The process whose specific outcome is the progression of the metanephric distal convoluted tubule over time, from its formation to the mature structure. The metanephric distal convoluted tubule is the first segment of the metanephric nephron lying just downstream from the loop of Henle, immediately after the macula densa. Among other functions, in humans it is responsible for the reabsorption of about 5% of filtered sodium via the thiazide-sensitive Na-Cl symporter.
Identifier: GO:0072221
Parent terms: is a distal convoluted tubule development; is a metanephric nephron tubule development; part of metanephric distal tubule development
Child terms with annotated genes: metanephric DCT cell differentiation (1)
